cell tip
Saccharomyces cerevisiae S288C, Gene Ontology annotations

The region at the end of the longest axis of a cylindrical or elongated cell.

Identifier: GO:0051286
Synonyms: cell end
Parent terms: is a cell pole
Child terms with annotated genes: plasma membrane of cell tip (5); growing cell tip (4); mating projection tip (124); cell cortex of cell tip (7)
Aspect: cellular component
Evidence codes: IBA biological aspect of ancestor; IEA electronic annotation

Genes annotated directly: is active in, IBA (20):
- BIK1 (Bik1p)
- MYO3 (myosin 3)
- RGA2 (GTPase-activating protein RGA2)
- BZZ1 (Bzz1p)
- BUD6 (formin-mediated actin nucleation enhancer)
- BEM3 (GTPase-activating protein BEM3)
- SHO1 (osmosensor SHO1)
- RGD1 (GTPase-activating protein RGD1)
- RGA1 (GTPase-activating protein RGA1)
- BUD14 (protein phosphatase regulator BUD14)
- BEM2 (GTPase-activating protein BEM2)
- RGD3 (Rgd3p)
- BOI2 (Boi2p)
- TAO3 (Tao3p)
- MYO5 (myosin 5)
- BOI1 (Boi1p)
- CMD1 (calmodulin)
- NIP100 (Nip100p)
- SLA1 (cytoskeletal protein-binding protein SLA1)
- SEC2 (guanine nucleotide exchange factor SEC2)

Genes annotated directly: located in, IEA (11):
BNI1, CBK1, CDC42, FUS2, MKK1, MKK2, MOB2, RCY1, SLT2, SPA2, STE7

Further genes annotated to more specific terms (110):
- ABP1 (Abp1p)
- ABP140 (tRNA(Thr) (cytosine(32)-N(3))-methyltransferase)
- AIM21 (Aim21p)
- AIP1 (Aip1p)
- ARK1 (serine/threonine protein kinase ARK1)
- AXL1 (Axl1p)
- BCK1 (mitogen-activated protein kinase kinase kinase BCK1)
- BEM1 (phosphatidylinositol-3-phosphate-binding protein BEM1)
- BIL1 (Bil1p)
- BIL2 (Bil2p)
- BNR1 (formin BNR1)
- BSP1 (Bsp1p)
- CAP1 (Cap1p)
- CAP2 (F-actin-capping protein subunit beta)
- CAR1 (arginase)
- CCW12 (Ccw12p)
- CDC10 (septin CDC10)
- CDC11 (septin CDC11)
- CDC24 (Rho family guanine nucleotide exchange factor CDC24)
- CDC48 (AAA family ATPase CDC48)
- CDC55 (protein phosphatase 2A regulatory subunit CDC55)
- CHS3 (chitin synthase CHS3)
- CHS5 (Chs5p)
- DCV1 (Dcv1p)
- DNF1 (aminophospholipid-translocating P4-type ATPase DNF1)
- DNF2 (aminophospholipid-translocating P4-type ATPase DNF2)
- DNF3 (aminophospholipid-translocating P4-type ATPase DNF3)
- ECM7 (Ecm7p)
- EDE1 (Ede1p)
- END3 (End3p)
- ENT1 (epsin)
- ENT2 (epsin)
- EXO70 (GTP-Rho binding exocyst subunit EXO70)
- EXO84 (exocyst subunit EXO84)
- FAR1 (cyclin-dependent protein serine/threonine kinase inhibiting protein FAR1)
- FAT3 (Fat3p)
- FIG1 (Fig1p)
- FPK1 (serine/threonine protein kinase FPK1)
- FUS1 (Fus1p)
- FUS3 (mitogen-activated serine/threonine-protein kinase FUS3)
- GIC1 (Gic1p)
- GIC2 (Gic2p)
- GSR1 (Gsr1p)
- GYP5 (GTPase-activating protein GYP5)
- HYM1 (Hym1p)
- INA1 (Ina1p)
- INP52 (phosphatidylinositol-3-/phosphoinositide 5-phosphatase INP52)
- KAR9 (Kar9p)
- KEL1 (Kel1p)
- KEL2 (Kel2p)
- KIC1 (putative serine/threonine protein kinase KIC1)
- LAS17 (actin-binding protein LAS17)
- LRG1 (GTPase-activating protein LRG1)
- LSG1 (ribosome biogenesis GTPase LSG1)
- MDR1 (GTPase-activating protein MDR1)
- MID2 (Mid2p)
- MSB3 (Rab GTPase-activating protein MSB3)
- MSB4 (Rab GTPase-activating protein MSB4)
- MYO2 (myosin 2)
- PAL1 (Pal1p)
- PAN1 (actin cytoskeleton-regulatory complex protein PAN1)
- PEA2 (Pea2p)
- POP2 (CCR4-NOT core DEDD family RNase subunit POP2)
- PRK1 (serine/threonine protein kinase PRK1)
- PRM1 (pheromone-regulated protein PRM1)
- PRM6 (pheromone-regulated K(+) transporter PRM6)
- PUN1 (Pun1p)
- PXL1 (Pxl1p)
- RAX2 (Rax2p)
- RHO1 (Rho family GTPase RHO1)
- RIM9 (Rim9p)
- ROM2 (Rho family guanine nucleotide exchange factor ROM2)
- RVS161 (amphiphysin-like protein RVS161)
- RVS167 (amphiphysin)
- SAC6 (fimbrin)
- SEC10 (exocyst subunit SEC10)
- SEC15 (Rab GTPase-binding exocyst subunit SEC15)
- SEC18 (AAA family ATPase SEC18)
- SEC3 (GTP-Rho binding exocyst subunit SEC3)
- SEC31 (Sec31p)
- SEC4 (Rab family GTPase SEC4)
- SEC5 (exocyst subunit SEC5)
- SEC6 (SNARE-binding exocyst subunit SEC6)
- SEC8 (exocyst subunit SEC8)
- SFB3 (Sfb3p)
- SHM2 (glycine hydroxymethyltransferase SHM2)
- SHR3 (Shr3p)
- SHS1 (septin SHS1)
- SLA2 (Sla2p)
- SLG1 (Slg1p)
- SMI1 (Smi1p)
- SMY1 (Smy1p)
- SOG2 (Sog2p)
- SPH1 (Sph1p)
- SRO7 (Rab GTPase-binding protein SRO7)
- SRV2 (adenylate cyclase-binding protein)
- STE20 (mitogen-activated protein kinase kinase kinase kinase STE20)
- STE5 (Ste5p)
- STE6 (ATP-binding cassette a-factor transporter STE6)
- SYP1 (Syp1p)
- TDA2 (Tda2p)
- TEA1 (Tea1p)
- TOS7 (Tos7p)
- TPD3 (protein phosphatase 2A structural subunit TPD3)
- TWF1 (twinfilin TWF1)
- VRP1 (Vrp1p)
- WSC2 (Wsc2p)
- WSC3 (Wsc3p)
- YCR043C (uncharacterized protein)
- ZRG8 (Zrg8p)
